Rajab Interstitial Lung Disease with Brain Calcifications 2
Homo sapiens, Rat Genome Database disease ontology annotations

Identifier: DOID:9001670
Synonyms: FARSA-RELATED CONDITION; RILDBC2
Parent terms: is a Rajab Interstitial Lung Disease with Brain Calcifications
Evidence codes: IAGP association of genotype and phenotype

Genes annotated directly (1):
- FARSA (phenylalanyl-tRNA synthetase subunit alpha): IAGP from ClinVar; IAGP from OMIM; IAGP from ClinVar PMID:25741868
